Organism: Homo sapiens
Source: Rat Genome Database disease ontology annotations
Evidence codes: IAGP association of genotype and phenotype

Genes annotated directly (1):
- NDST1 (N-deacetylase and N-sulfotransferase 1): IAGP from ClinVar; IAGP from OMIM; IAGP from ClinVar PMID:25125150; 2 more

Disease: autosomal recessive intellectual developmental disorder 46
An autosomal recessive intellectual developmental disorder that has material basis in homozygous mutation in the NDST1 gene on chromosome 5q33.
Identifier: DOID:0081210
Synonyms: intellectual disability, autosomal recessive 46; mental retardation, autosomal recessive 46; MRT46; NDST1-RELATED CONDITION
Parent terms: is a autosomal recessive intellectual developmental disorder
